Relations of Homo sapiens SMC6 in MSigDB transcription factor motif sets, through Pathway Commons

SMC6 has its expression controlled by CEBPB; E2F1; E2F4; ELK1; GABPA; GABPB2; HMGA1; JUN; MAZ; NR3C1; NRF1; PBX1; RB1; RELA; STAT1; STAT5A; STAT5B; TFDP1; TFDP2.